Organism: Homo sapiens
Source: miEAA, NPInter precursor

microRNAs (2):
hsa-mir-448, hsa-mir-6807

microRNA set: CISD3
